Module: T cell differentiation (M14)
Organism: Homo sapiens
Source: Blood transcription modules (Li and others, 2014)

Genes (12):
- SPOCK2 (SPARC (osteonectin), cwcv and kazal like domains proteoglycan 2)
- BCL11B (BCL11 transcription factor B)
- MAL (mal, T cell differentiation protein (MAL blood group))
- SH2D1A (SH2 domain containing 1A)
- TXK (TXK tyrosine kinase)
- CD28 (CD28 molecule)
- TCF7 (transcription factor 7)
- NOG (noggin)
- UBASH3A (ubiquitin associated and SH3 domain containing A)
- ITK (IL2 inducible T cell kinase)
- LRRN3 (leucine rich repeat neuronal 3)
- RASGRP1 (RAS guanyl releasing protein 1)
